photoreceptor cell cilium
Homo sapiens, miEAA, miRPathDB GO Cellular component mature

microRNAs (1):
- hsa-miR-2277-5p
